# EB2

Organism: Homo sapiens
Source: Harmonizome dataset COSMIC Cell Line Gene CNV Profiles
Set type: cell line
Association: gene-cell line associations by copy number variation of gene across cell lines
Measurement: copy number variation by microarray

disease: Burkitts lymphoma (B lymphocyte primary) (Cell Line Ontology, CLO_0002873)

Low copy number (1):
LINC00226
